# Sturge-Weber syndrome

Organism: Homo sapiens
Source: Orphanet rare diseases and associated genes

A rare congenital neurocutaneous syndrome defined by a facial capillary malformation or port-wine birthmark (PWB) associated with cerebral and ocular ipsilateral vascular malformations in most of the cases resulting in variable ocular and neurological complications.

Associated genes (1):
- GNAQ (G protein subunit alpha q): disease-causing somatic mutation(s), PMID:23656586

Identifier: ORPHA:3205
Parent terms: is a Malformation syndrome with hamartosis; is a Overgrowth syndrome; is a Syndrome or malformation associated with head and neck malformations; is a Syndromic port-wine capillary malformation; is a Neonatal/infantile-onset epilepsy syndrome; is a Neurocutaneous syndrome with epilepsy; is a Cerebral diseases of vascular origin with epilepsy; is a Rare syndromic intellectual disability without multiple congenital anomalies/dysmorphic syndrome; is a Rare genetic disorder with progressive retinal vasculopathy as a major feature; is a Rare disease with glaucoma as a major feature; is a Genetic syndrome or malformation associated with head and neck malformations; is a Neurovascular malformation; is a Skin vascular disease; is a Rare disorder with progressive retinal vasculopathy as a major feature; is a Rare capillary malformation
